Organism: Homo sapiens
Source: Enrichr library DSigDB
Set type: genes related to a drug: targets, kinase assay hits, perturbation signatures and literature links
Resource: http://tanlab.ucdenver.edu/DSigDB/DSigDBv1.0/

Genes (33):
- ADRA2A (adrenoceptor alpha 2A)
- ADRA2B (adrenoceptor alpha 2B)
- ADRA2C (adrenoceptor alpha 2C)
- APAF1 (apoptotic peptidase activating factor 1)
- ATXN2 (ataxin 2)
- CDK1 (cyclin dependent kinase 1)
- CFL1 (cofilin 1)
- CHRM1 (cholinergic receptor muscarinic 1)
- CHRM2 (cholinergic receptor muscarinic 2)
- CHRM4 (cholinergic receptor muscarinic 4)
- CHRM5 (cholinergic receptor muscarinic 5)
- CYP2C19 (cytochrome P450 family 2 subfamily C member 19)
- DRD1 (dopamine receptor D1)
- HTR2A (5-hydroxytryptamine receptor 2A)
- HTR2B (5-hydroxytryptamine receptor 2B)
- HTR2C (5-hydroxytryptamine receptor 2C)
- IDH1 (isocitrate dehydrogenase (NADP(+)) 1)
- JUN (Jun proto-oncogene, AP-1 transcription factor subunit)
- KCNH2 (potassium voltage-gated channel subfamily H member 2)
- MC5R (melanocortin 5 receptor)
- MCHR1 (melanin concentrating hormone receptor 1)
- MDM2 (MDM2 proto-oncogene)
- MDM4 (MDM4 regulator of p53)
- NPBWR1 (neuropeptides B and W receptor 1)
- SIGMAR1 (sigma receptor chaperone 1)
- SLC5A7 (solute carrier family 5 member 7)
- SLC6A2 (solute carrier family 6 member 2)
- SLC6A3 (solute carrier family 6 member 3)
- SLC6A4 (solute carrier family 6 member 4)
- STK33 (serine/threonine kinase 33)
- TAAR1 (trace amine associated receptor 1)
- TP53 (tumor protein p53)
- UBE2N (ubiquitin conjugating enzyme E2 N)

Gene list: sertraline
